GO term: negative regulation of actin filament severing
Species: Macaca mulatta
Database: Gene Ontology annotations
Description: Any process that stops, prevents or reduces the frequency, rate or extent of actin filament severing.
Identifier: GO:1903919
Synonyms: down regulation of actin filament severing; down regulation of F-actin severing; down-regulation of actin filament severing; down-regulation of F-actin severing; downregulation of actin filament severing; downregulation of F-actin severing
Parent terms: is a negative regulation of cellular process; is a regulation of actin filament severing
Regulates: negatively regulates actin filament severing
Aspect: biological process
Evidence codes: IEA electronic annotation; ISS sequence or structural similarity

Genes annotated directly (1):
- MYH9 (myosin heavy chain 9): involved in, IEA; ISS (has input UniProtKB:P13020)
